Organism: Homo sapiens
Source: Enrichr library HuBMAP ASCT plus B augmented w RNAseq Coexpression
Set type: marker genes of a cell type
Resource: https://hubmapconsortium.github.io/ccf-asct-reporter/

Genes (100):
PNOC, CD52, FCER2, IGHA1, IGLC1, CD37, LILRB2, ARHGAP9, CLEC17A, CD22, IGLV3-19, CD180, FCRL2, IGLV1-47, FGD2, IGHV5-51, RASAL3, TNFRSF17, IGHV3-7, CD53, CD19, IGHV3-23, NCF1B, STAP1, IGHV5-78,
FGR, LILRB1, TRAF3IP3, IGHA2, PLEK, BLK, BTLA, IGLV3-21, IGHG2, CD79A, SASH3, IGKC, VNN2, SP140, IGHG1, CD79B, WAS, TCL1A, IGKV3-20, IGLC2, IGLV2-8, P2RY10, PTPRCAP, SLAMF6, SLAMF1,
MS4A1, ITGAL, FCRL3, FCMR, IGKV2-30, IGLV6-57, IGHM, IGHV4-59, IGLV2-14, IGLC3, BANK1, GAPT, IGHV3-21, PAX5, CYTIP, IGKV3-11, IL2RG, IGHD, IGLV1-40, TAGAP, BTK, IGHV3-33, LTB, CD1C, WDFY4,
SELL, IGKV3-15, LILRA4, NCF1, IGHG3, IGHV4-34, TLR10, FCRL1, CD86, LY86, NAPSB, SIT1, IGLL5, NCF4, IGKV1-5, MNDA, NCF1C, IGLV2-11, IGLV1-44, IGHV1-69-2, CD48, ARHGAP30, IGLV3-1, JCHAIN, IGKV4-1

Gene set: B Cell (id:57)
